# Christianson syndrome

Organism: Xenopus tropicalis
Source: Alliance of Genome Resources disease annotations
Evidence codes: IEA electronic annotation

A syndromic X-linked intellectual disability characterized by microcephaly, impaired ocular movements, progressive severe global developmental delay, developmental regression, hypotonia, abnormal movements, and early-onset seizures of variable types that has material basis in mutation in hemizygous mutation in the SLC9A6 gene on chromosome Xq26.

Associated genes (1):
- slc9a6 (solute carrier family 9, subfamily A (NHE6, cation proton antiporter 6), member 6): implicated via orthology, IEA based on SLC9A6 (Hsa), Slc9a6 (Mmu)

Identifier: DOID:0060825
Synonyms: Angelman syndrome-like; Christianson type of X-linked syndromic intellectual developmental disorder; Mental Retardation, Microcephaly, Epilepsy, and Ataxia Syndrome; MRXSCH; syndromic X-linked intellectual developmental disorder, Christianson type; syndromic X-linked mental retardation, Christianson type
Parent terms: is a syndromic X-linked intellectual disability; is a X-linked dominant disease; is a microcephaly; is a ocular motility disease; is a epilepsy; is a Ataxia
